Organism: Candida tropicalis MYA-3404
Source: Gene Ontology annotations
Aspect: cellular component
Evidence codes: IEA electronic annotation

Genes annotated directly (1):
- CSE4 (centromeric DNA-binding histone H3-like protein): part of, IEA

GO term: CENP-A containing nucleosome
A form of nucleosome located only at the centromere, in which the histone H3 is replaced by the variant form CENP-A (sometimes known as CenH3).
Identifier: GO:0043505
Synonyms: CenH3 containing nucleosome; CENP-S-T-W-X; CNP-T-W-S-X complex
Parent terms: is a nucleosome; part of CENP-A containing chromatin
